Compound: ICRF-193
Species: Homo sapiens
Database: DSigDB
Evidence: PubChem bioassay activity

Targets (2):
- EHMT2 (euchromatic histone lysine methyltransferase 2): Potency 2.2387 uM
- VDR (vitamin D receptor): Potency 44.6684 uM
